mRNA N6-methyladenosine dioxygenase activity (GO:1990931)
Mus musculus, miEAA, GO Annotations indirect mature

microRNAs (13):
- mmu-miR-17-5p
- mmu-miR-203-3p
- mmu-miR-298-5p
- mmu-miR-324-3p
- mmu-miR-329-3p
- mmu-miR-342-5p
- mmu-miR-362-3p
- mmu-miR-362-5p
- mmu-miR-466f-3p
- mmu-miR-466i-3p
- mmu-miR-467f
- mmu-miR-501-5p
- mmu-miR-713
